# StemCell_Jaatinen06_86genes

Organism: Homo sapiens
Source: GeneSigDB
Tissue: Stem Cell
Study organism: Human
Platform: affy_U133Plus2
Source paper: PMID 16210406, table11

Table 1. The genes representing the most significant biological processes in CD133+ cells Abbreviations: HMG  high mobility group; HMT  heavy metal tolerance; HP  haptoglobin; LIM  an acronym derived from three gene products  Lin-11  Is1-1  and Mec-3; MCM  minichromosome maintenance deficient; PRKC  protein kinase C; SKB  SKH1 kinase binding protein; SWI/SNF  mating type switching/sucrose nonfermenting; TIMM  translocase of inner mitochondrial membrane; WT  Wilms tumor.

Genes (77):
ADAM28 ADGRA3 AKT3 ALCAM ANAPC7 AREG ATP9A ATR CBX2 CBX5 CCNL2 CDK6 CHML COL5A1 CPT1A CRHBP CYTL1 DDAH1 DKC1 DNMT3A DPYSL3 DST EMP1 ERG FLT3
GCNT2 HLF HOXA10 HOXA9 HSPB1 ICA1 IGFBP7 IGLL1 ITGA9 ITPR1 KPNB1 LDOC1 LMO2 LRP6 MAGI1 MAP3K4 MAP7 MCM5 MCM7 MIPEP MPHOSPH9 MSH5 NDN NSD2 NUP93
OSBPL1A PAWR PDE1A PILRB PLCB4 POLD2 PTPRD RAD52 RBM14 RHOBTB1 RUVBL2 SELENOP SERPING1 SFXN1 SLC16A14 SLC25A27 SMARCA1 SMARCAL1 SOCS2 SOCS6 SV2A SYTL4 TCEA2 TCF7L2 TGFBRAP1
TNFRSF21 TRO
